Disease: Meier-Gorlin syndrome 7
Species: Danio rerio
Database: Alliance of Genome Resources disease annotations
Description: A Meier-Gorlin syndrome that has material basis in homozygous or compound heterozygous mutation in the CDC45 gene on chromosome 22q11.
Identifier: DOID:0080518
Synonyms: CDC45-RELATED CONDITION; MGORS7
Parent terms: is a autosomal recessive disease; is a Meier-Gorlin syndrome
Evidence codes: IEA electronic annotation

Associated genes (1):
- cdc45 (CDC45 cell division cycle 45 homolog (S. cerevisiae)): implicated via orthology, IEA based on CDC45 (Hsa)
